Organism: Danio rerio
Source: Gene Ontology annotations
Aspect: molecular function
Evidence codes: IBA biological aspect of ancestor; IEA electronic annotation

Genes annotated directly (3):
- nox5: enables, IBA
- duox: enables, IEA
- nox4: enables, IEA

GO term: superoxide-generating NAD(P)H oxidase activity
Catalysis of the reaction: NAD(P)H + O2 = NAD(P)H + O2-.
Identifier: GO:0016175
Parent terms: is a oxidoreductase activity, acting on NAD(P)H, oxygen as acceptor
